GO term: acetyl-CoA C-acetyltransferase activity
Species: Candida albicans SC5314
Database: Gene Ontology annotations
Description: Catalysis of the reaction: 2 acetyl-CoA = CoA + acetoacetyl-CoA.
Identifier: GO:0003985
Parent terms: is a acetyl-CoA C-acyltransferase activity; is a C-acetyltransferase activity
Aspect: molecular function
Evidence codes: IBA biological aspect of ancestor

Genes annotated directly (1):
- ERG10 (acetyl-CoA C-acetyltransferase): enables, IBA
